Gene list: ptgs1
Species: Homo sapiens
Database: Harmonizome dataset GeneRIF Biological Term Annotations
Description: prostaglandin-endoperoxide synthase 1 (prostaglandin G/H synthase and cyclooxygenase). This is one of two genes encoding similar enzymes that catalyze the conversion of arachinodate to prostaglandin. The encoded protein regulates angiogenesis in endothelial cells, and is inhibited by nonsteroidal anti-inflammatory drugs such as aspirin. Based on its ability to function as both a cyclooxygenase and as a peroxidase, the encoded protein has been identified as a moonlighting protein. The protein may promote cell proliferation during tumor progression. Alternative splicing results in multiple transcript variants. [provided by RefSeq, Jan 2014] (NCBI Entrez Gene Database, 5742)
Set type: biological term
Association: gene-biological term associations from literature-supported statements describing functions of genes
Measurement: association by literature curation

Genes (6):
CRP, PTGER3, PTGS1, PTGS2, SCGB3A1, TLN2
